# camptothecin

Organism: Homo sapiens
Source: DSigDB
Evidence: text mining of abstracts

Genes named with it (52):
- CYCS (cytochrome c, somatic): PMID 22065515, 20223826, 23449449, 23161404, 20138027, 22442660
- H2AX (H2A.X variant histone): PMID 23536184, 24996846, 22972498, 24807458, 20107320, 21227924
- ABCA1 (ATP binding cassette subfamily A member 1): PMID 20429622, 20870738, 21834757, 21435100, 24005240, 24005240
- ATP1B1 (ATPase Na+/K+ transporting subunit beta 1): PMID 20674516, 23817639, 22960744, 21336027, 21336027, 21980563
- POLD4 (DNA polymerase delta 4, accessory subunit): PMID 19909561, 20429622, 21834757, 21435100, 22907263, 24005240
- TOP1 (DNA topoisomerase I): PMID 21750217, 21434696, 24021629, 21254781, 22039049, 21104605
- RAD52 (RAD52 DNA repair protein): PMID 24340529, 24741789, 21971174, 22025679, 19918932, 23118915
- TP53BP1 (tumor protein p53 binding protein 1): PMID 23229313, 23229313, 20304914, 24749337, 22983061, 20978201
- AURKB (aurora kinase B): PMID 23050233, 24587136, 21402778, 22490701, 21135129, 21182307
- BCL2 (BCL2 apoptosis regulator): PMID 22191212, 20157251, 23313858, 22056880, 20223826, 22143544
- DDR2 (discoidin domain receptor tyrosine kinase 2): PMID 21104605, 21658395, 24637157, 22095079, 21030584, 24727000
- BRCA1 (BRCA1 DNA repair associated): PMID 24285729, 22792074, 20875401, 22375014, 23157317, 21978643
- CASP3 (caspase 3): PMID 20925107, 23420408, 22537405, 21417227, 21082356, 21082356
- ATP8A2 (ATPase phospholipid transporting 8A2): PMID 21311976, 22778135, 20454560, 20213810, 21637161, 20127029
- SETD2 (SET domain containing 2, histone lysine methyltransferase): PMID 21897117, 20600630, 24242862, 24252850, 21331447, 24136229
- ATR (ATR checkpoint kinase): PMID 22733999, 24700328, 21336968, 20413351, 20304914, 21055985
- PCNA (proliferating cell nuclear antigen): PMID 20565783, 19450997, 20413351, 23328306, 19895669, 24136229
- RBBP8 (RB binding protein 8, endonuclease): PMID 21876003, 21060845, 21402778, 22960744, 22960744, 22960744
- TDP1 (tyrosyl-DNA phosphodiesterase 1): PMID 22536944, 24434877, 24434877, 19963390, 23259865, 20876339
- BBS9 (Bardet-Biedl syndrome 9): PMID 20800733, 23811430, 20171941, 21839460, 23788247, 24927278
- BCL2L1 (BCL2 like 1): PMID 22675468, 19948828, 20223826, 23449449, 21345989, 20812030
- ABCG2 (ATP binding cassette subfamily G member 2 (JR blood group)): PMID 23381786, 19488755, 21718946, 21718946, 19548284, 23583082
- PRDX2 (peroxiredoxin 2): PMID 23328306, 23604388, 19548284, 20663862, 23461902
- MCL1 (MCL1 apoptosis regulator, BCL2 family member): PMID 22252650, 22056880, 20223826, 22314265, 20534983
- ATM (ATM serine/threonine kinase): PMID 20042274, 23381786, 25003995, 21336968, 20304914, 24749337
- TP53 (tumor protein p53): PMID 23416273, 22252650, 20479887, 21423215, 21710255, 22658362
- WASF1 (WASP family member 1): PMID 19593598, 19593598, 19593598, 21112256, 21112256, 21112256
- CASP9 (caspase 9): PMID 23516491, 22143544, 21505974, 21515332, 22552257, 24218335
- KALRN (kalirin RhoGEF kinase): PMID 20400963, 22587838, 24741789, 21055983, 22778135, 22792074
- SCARNA5 (small Cajal body-specific RNA 5): PMID 22642558, 22154203, 23557138, 22284807, 23354807, 20655220
- TNFSF10 (TNF superfamily member 10): PMID 21993828, 22301394, 20102612, 20102612, 20102612, 20221600
- PGP (phosphoglycolate phosphatase): PMID 23620989, 23724630, 21165573, 21174601, 20423495, 24509909
- CHEK1 (checkpoint kinase 1): PMID 20368354, 22733999, 20967229, 20145617, 21440578, 20042274
- CDK1 (cyclin dependent kinase 1): PMID 24861625, 21539811, 24242917, 20661218, 19758748, 23118915
- CDT1 (chromatin licensing and DNA replication factor 1): PMID 22068278, 24502276, 22035094, 21733405, 21733405, 20591158
- TAS2R62P (taste 2 receptor member 62, pseudogene): PMID 23316441, 20674289, 20347429, 24285729, 23306558, 20976249
- MRE11P1 (MRE11 homolog, double strand break repair nuclease pseudogene 1): PMID 22039049, 21876003, 22510597, 24614819, 21060845, 22114138
- ALB (albumin): PMID 23980155, 23498119, 23201019, 24508806, 23838380, 23838380
- CBX8 (chromobox 8): PMID 21993828, 22193057, 22878225, 21341674, 24586533, 24586533
- NSG1 (neuronal vesicle trafficking associated 1): PMID 24196441, 21710255, 24858802, 19450997, 21036702, 20875401
- CHEK2 (checkpoint kinase 2): PMID 20967229, 20042274, 22333915, 24861625, 21336968, 22095079
- BRIP1 (BRCA1 interacting DNA helicase 1): PMID 22792074, 22792074, 23157317, 23157317, 23157317, 21115814
- IL6 (interleukin 6): PMID 22301394, 25075037, 24509909, 20524400, 21179572, 21179572
- DHDDS (dehydrodolichyl diphosphate synthase subunit): PMID 21439410, 22615530, 24003893, 22315664, 21423215, 23869943
- TNF (tumor necrosis factor): PMID 22528748, 22565810, 21030584, 20524400, 24253595, 21350193
- HFM1 (helicase for meiosis 1): PMID 20516064, 24700328, 20674516, 22675465, 21786128, 23157317
- SLC25A16 (solute carrier family 25 member 16): PMID 24160840, 19716444, 23384703, 24064501, 22359452, 23461746
- MYC (MYC proto-oncogene, bHLH transcription factor): PMID 22005580, 22132187, 22132187, 20978119, 24727000, 23736004
- PARP2 (poly(ADP-ribose) polymerase 2): PMID 20157251, 20064938, 21174601, 24807458, 24285729, 20875401
- DUSP8 (dual specificity phosphatase 8): PMID 24005240, 24253595, 24253595, 21350193, 21350193
- GP1BB (glycoprotein Ib platelet subunit beta): PMID 22675465, 21786128, 20663905, 20663905, 23627586, 23627586
- GYPE (glycophorin E (MNS blood group)): PMID 24191041, 24191041, 24191041, 24191041, 23303296, 23303296
